# autosomal dominant progressive external ophthalmoplegia with mitochondrial DNA deletions 2

Organism: Saccharomyces cerevisiae S288C
Source: Alliance of Genome Resources disease annotations
Evidence codes: IEA electronic annotation; IMP mutant phenotype; ISS sequence or structural similarity

A chronic progressive external ophthalmoplegia that has material basis in heterozygous mutation in the SLC25A4 gene on chromosome 4q35.1.

Associated genes (3):
- AAC3 (ADP/ATP carrier protein AAC3): implicated via orthology, IEA based on SLC25A4 (Hsa)
- PET9 (ADP/ATP carrier protein PET9): implicated, IMP PMID:25833713; IMP PMID:28947214; IMP PMID:33923309; 4 more | implicated via orthology, IEA based on SLC25A4 (Hsa)
- AAC1 (ADP/ATP carrier protein AAC1): implicated via orthology, IEA based on SLC25A4 (Hsa)

Identifier: DOID:0111517
Synonyms: PEOA2; progressive external ophthalmoplegia, autosomal dominant 2
Parent terms: is a autosomal dominant disease; is a chronic progressive external ophthalmoplegia
